# GAG codon-amino acid adaptor activity

Organism: Candida albicans SC5314
Source: Gene Ontology annotations
Aspect: molecular function
Evidence codes: ISM sequence model

A triplet codon-amino acid adaptor activity that recognizes a GAG codon.

Genes annotated directly (1):
- tE(CUC)1 (tRNA-Glu): enables, ISM PMID:9023104

Identifier: GO:0033460
Parent terms: is a triplet codon-amino acid adaptor activity
